Organism: Gallus gallus
Source: Gene Ontology annotations
Aspect: molecular function
Evidence codes: IBA biological aspect of ancestor; IEA electronic annotation

Genes annotated directly (1):
- CLN5 (ceroid-lipofuscinosis, neuronal 5): enables, IBA

Genes annotated directly: enables, IEA (10):
- NEIL1 (nei like DNA glycosylase 1)
- BST1 (bone marrow stromal cell antigen 1)
- CD38 (CD38 molecule)
- MANEAL (mannosidase endo-alpha like)
- CTBS (chitobiase)
- HPSE2 (heparanase 2 (inactive))
- HPSE (heparanase)
- NEIL2 (nei like DNA glycosylase 2)
- MUTYH (mutY DNA glycosylase)
- MANEA (mannosidase endo-alpha)

Further genes annotated to more specific terms (89):
- A0A8V0X329
- A0A8V0Y7T2
- ABHD10 (abhydrolase domain containing 10)
- ADPRH (ADP-ribosylarginine hydrolase)
- ADPRHL2 (ADP-ribosylhydrolase like 2)
- AGL (amylo-alpha-1, 6-glucosidase, 4-alpha-glucanotransferase)
- AMY1A (amylase, alpha 1A; hepatic)
- AMY2A (amylase, alpha 2A (pancreatic))
- CEMIP (cell migration inducing hyaluronan binding protein)
- CEMIP2 (cell migration inducing hyaluronidase 2)
- CHIA (chitinase, acidic)
- CHIA-M31 (chitinase-M31, acidic)
- EDEM1 (ER degradation enhancing alpha-mannosidase like protein 1)
- EDEM2 (ER degradation enhancing alpha-mannosidase like protein 2)
- EDEM3 (ER degradation enhancing alpha-mannosidase like protein 3)
- ENGASE (endo-beta-N-acetylglucosaminidase)
- FUCA1 (alpha-L-fucosidase 1)
- FUCA2 (alpha-L-fucosidase 2)
- GAA (alpha glucosidase)
- GAA2 (alpha glucosidase 2)
- GALC (galactosylceramidase)
- GANC (glucosidase alpha, neutral C)
- GBA2 (glucosylceramidase beta 2)
- GBE1 (1,4-alpha-glucan branching enzyme 1)
- GLA (galactosidase alpha)
- GLB1 (galactosidase beta 1)
- GLB1L (galactosidase beta 1 like)
- GLB1L2 (galactosidase beta 1 like 2)
- GM2A (GM2 ganglioside activator)
- GNE (glucosamine (UDP-N-acetyl)-2-epimerase/N-acetylmannosamine kinase)
- GUSB (glucuronidase beta)
- HEXA (hexosaminidase subunit alpha)
- HEXB (hexosaminidase subunit beta)
- HEXDC (hexosaminidase D)
- HEXDCL
- HYAL1 (hyaluronoglucosaminidase 1)
- HYAL2 (hyaluronidase 2)
- HYAL3 (hyaluronoglucosaminidase 3)
- HYAL6 (hyaluronoglucosaminidase 6)
- IDUA (iduronidase, alpha-L-)
- KL (klotho)
- KLB (klotho beta)
- LCT (lactase)
- LOC107049673 (glucosylceramidase-like)
- LOC107050229 (glucosylceramidase-like)
- LOC415478 (transmembrane protein 2-like)
- LOC418701
- LYG3 (lysozyme g3)
- LYG4 (lysozyme g4)
- LYZ (lysozyme)
- MAN1A1 (mannosidase alpha class 1A member 1)
- MAN1A2 (mannosidase alpha class 1A member 2)
- MAN1B1 (mannosidase alpha class 1B member 1)
- MAN1C1 (mannosidase, alpha, class 1C, member 1)
- MAN2A1 (mannosidase alpha class 2A member 1)
- MAN2A2 (mannosidase alpha class 2A member 2)
- MAN2B2 (mannosidase alpha class 2B member 2)
- MAN2C1 (mannosidase alpha class 2C member 1)
- MANBA (mannosidase beta)
- MBD4 (methyl-CpG binding domain 4, DNA glycosylase)
- MGAM (maltase-glucoamylase (alpha-glucosidase))
- MGEA5 (meningioma expressed antigen 5 (hyaluronidase))
- MOGS (mannosyl-oligosaccharide glucosidase)
- MPG (N-methylpurine DNA glycosylase)
- MYORG (myogenesis regulating glycosidase)
- MYORGL (myogenesis regulating glycosidase like)
- NAGA (alpha-N-acetylgalactosaminidase)
- NAGLU (N-acetylglucosaminidase, alpha)
- NEIL3 (nei like DNA glycosylase 3)
- NEU2 (neuraminidase 2)
- NEU3 (neuraminidase 3)
- NEU4 (sialidase 4)
- NTHL1 (nth like DNA glycosylase 1)
- OARD1 (O-acyl-ADP-ribose deacylase 1)
- OGG1 (8-oxoguanine DNA glycosylase)
- OTOG (otogelin)
- OTOGL (otogelin-like)
- PARG (poly(ADP-ribose) glycohydrolase)
- PCNA (proliferating cell nuclear antigen)
- PGGHG (protein-glucosylgalactosylhydroxylysine glucosidase)
- QNG1 (Q-nucleotide N-glycosylase 1)
- SARM1 (sterile alpha and TIR motif containing 1)
- SI (sucrase-isomaltase)
- SIIL (sucrase-isomaltase, intestinal-like)
- SIRAL1 (SIR2 antiphage like 1)
- SMUG1 (single-strand-selective monofunctional uracil-DNA glycosylase 1)
- SPAM1 (sperm adhesion molecule 1)
- TDG (thymine DNA glycosylase)
- UNG (uracil DNA glycosylase)

GO term: hydrolase activity, acting on glycosyl bonds
Catalysis of the hydrolysis of any glycosyl bond.
Identifier: GO:0016798
Synonyms: glycosidase activity
Parent terms: is a hydrolase activity
Child terms with annotated genes: hydrolase activity, hydrolyzing O-glycosyl compounds (79); hydrolase activity, hydrolyzing N-glycosyl compounds (21)
